Set: hydrogenosomal membrane
Species: Homo sapiens
Database: Harmonizome dataset COMPARTMENTS Text-mining Protein Localization Evidence Scores
Description: The lipid bilayer surrounding a hydrogenosome. (Gene Ontology, GO_0046859)
Set type: cellular component
Association: protein-cellular component associations from automated text-mining of biomedical literature
Measurement: association by text-mining

Genes (7):
AACS, FCF1, HSPE1, HSPD1, MDH2, MDH1, HSPA4
